cerebrooculofacioskeletal syndrome 1
Mus musculus, Alliance of Genome Resources disease annotations

A cerebrooculofacioskeletal syndrome that has material basis in homozygous or compound heterozygous mutation in the ERCC6 gene on chromosome 10q11.

Identifier: DOID:0080911
Synonyms: COFS1; Pena-Shokeir syndrome, type II
Parent terms: is a cerebrooculofacioskeletal syndrome
Evidence codes: IEA electronic annotation

Associated genes (1):
- Ercc6 (excision repair cross-complementing rodent repair deficiency, complementation group 6): implicated via orthology, IEA based on ERCC6 (Hsa)
